Organism: Homo sapiens
Source: Harmonizome dataset DGIdb Drug Targets 2026
Set type: drug
Association: protein-drug associations by data aggregation and curation
Measurement: association by data aggregation

Genes (7):
PIN1, P2RY1, SNCA, APP, RGS4, DRD1, EHMT2

Gene list: 2-CHLOROADENOSINE-5-TRIPHOSPHATE
Link: https://dgidb.org/results?searchType=drug&searchTerms=2-CHLOROADENOSINE-5-TRIPHOSPHATE
